19101988-Table2a
Homo sapiens, Harmonizome dataset GeneSigDB Published Gene Signatures

Study: PMID:19101988
Link: http://genesigdb.org/genesigdb/signaturedetail.jsp?signatureId=19101988-Table2a
Set type: PubMedID
Association: gene-PubMedID associations by PubMedID of publication reporting gene signature
Measurement: association by data aggregation

Genes (34):
- ALCAM (activated leukocyte cell adhesion molecule)
- ARMCX2 (armadillo repeat containing X-linked 2)
- ARRDC4 (arrestin domain containing 4)
- CCL18 (C-C motif chemokine ligand 18)
- CCNE1 (cyclin E1)
- CELA3B (chymotrypsin like elastase 3B)
- CREB3L4 (cAMP responsive element binding protein 3 like 4)
- CSPG5 (chondroitin sulfate proteoglycan 5)
- DMTF1 (cyclin D binding myb like transcription factor 1)
- DNALI1 (dynein axonemal light intermediate chain 1)
- EEF1A1 (eukaryotic translation elongation factor 1 alpha 1)
- ELAPOR1 (endosome-lysosome associated apoptosis and autophagy regulator 1)
- ERBB3 (erb-b2 receptor tyrosine kinase 3)
- EVL (Enah/Vasp-like)
- FTH1 (ferritin heavy chain 1)
- GREB1 (growth regulating estrogen receptor binding 1)
- HOOK2 (hook microtubule tethering protein 2)
- IDO1 (indoleamine 2,3-dioxygenase 1)
- IPO5 (importin 5)
- KIF13B (kinesin family member 13B)
- LDLRAD4 (low density lipoprotein receptor class A domain containing 4)
- MYB (MYB proto-oncogene, transcription factor)
- NPHP1 (nephrocystin 1)
- PDK2 (pyruvate dehydrogenase kinase 2)
- PKD1 (polycystin 1, transient receptor potential channel interacting)
- RERG (RAS like estrogen regulated growth inhibitor)
- RUVBL2 (RuvB like AAA ATPase 2)
- SCNN1A (sodium channel epithelial 1 subunit alpha)
- SUSD3 (sushi domain containing 3)
- SYT17 (synaptotagmin 17)
- TBC1D9 (TBC1 domain family member 9)
- UVRAG (UV radiation resistance associated)
- VAV3 (vav guanine nucleotide exchange factor 3)
- WDR83OS (WD repeat domain 83 opposite strand)
